hsa-miR-921
Homo sapiens, Harmonizome dataset TargetScan Predicted Nonconserved microRNA Targets

microRNA 921. microRNAs (miRNAs) are short (20-24 nt) non-coding RNAs that are involved in post-transcriptional regulation of gene expression in multicellular organisms by affecting both the stability and translation of mRNAs. miRNAs are transcribed by RNA polymerase II as part of capped and polyadenylated primary transcripts (pri-miRNAs) that can be either protein-coding or non-coding. The primary transcript is cleaved by the Drosha ribonuclease III enzyme to produce an approximately 70-nt stem-loop precursor miRNA (pre-miRNA), which is further cleaved by the cytoplasmic Dicer ribonuclease to generate the mature miRNA and antisense miRNA star (miRNA*) products. The mature miRNA is incorporated into a RNA-induced silencing complex (RISC), which recognizes target mRNAs through imperfect base pairing with the miRNA and most commonly results in translational inhibition or destabilization of the target mRNA. The RefSeq represents the predicted microRNA stem-loop. [provided by RefSeq, Sep 2009] (NCBI Entrez Gene Database, 100126349)

Link: http://www.targetscan.org/cgi-bin/targetscan/vert_70/targetscan.cgi?mirg=hsa-miR-921
Set type: microRNA
Association: target gene-microRNA associations predicted using nonconserved miRNA seed sequences
Measurement: association by computational motif search

Genes (285):
PGAM5, GART, NAT2, PPM1D, AK3, TLR5, ADAM9, CNTF, TRIM6, FAM135A, NUDT15, VPS36, PFAS, NUP107, RO60, SMPX, LCE2C, SDR39U1, RBM4, SLCO2A1, IFT22, CCDC152, PIGK, CBR1, ZNF230,
PLCL2, FGA, MAP1LC3B, DIRAS3, LRP2BP, PSG8, C1orf115, CADM4, DHFR2, PON1, MAGI3, KIDINS220, CTBP2, AKR7L, SPATA6, RAB5A, B4GALT6, LRRC3, SPATA18, TOR1AIP1, ADD3, NDFIP2, ZNF711, NAT10, F9,
GCNT3, TMEM209, UBE2NL, GID4, UGT3A2, IL37, MMRN2, MPZL1, B3GALT4, CCBE1, WT1, TRIM67, ZNF572, DCTN4, DSG1, PPHLN1, UGDH, GLUD2, GOT1, ZNF527, TAT, EML5, SGK2, ZSCAN23, PID1,
GET1, RRAGD, KLC4, TMEM154, LRRC3B, LRRC8C, RERG, SLC6A8, CREB3L1, TBC1D25, PCMTD2, HECTD4, TSEN34, ODF2L, FCAR, DISC1, SLITRK6, MAP4K3, AHNAK2, C1QTNF3, POLA1, HSPH1, ITM2A, LCOR, MS4A7,
SYNPO2, GIMAP2, NEDD1, XG, VEGFB, NOL10, BKGD, GABRG1, PGRMC2, LRRC2, SYDE2, PTGER4, PRR27, NAIP, NLRP7, TPM1, NUSAP1, SLC25A20, EMCN, DNAJB9, CHRFAM7A, CHCHD3, ACSM5, CHRNA7, ZFYVE21,
CYTH2, CHRNA3, RIF1, SIGMAR1, INSC, SPOCK1, FOXE1, ACSL3, TLCD4, ZNF275, ULK4, TAB3, KLHL12, C18orf63, NDUFA6, NUP205, SOWAHC, SNCA, EAF1, ACKR3, ADAMTS1, AHCY, MMP8, ZBTB1, UBE2J1,
AKAP13, KCNJ13, KIAA0825, SRD5A2, MMUT, FAM217B, PSMB5, GHR, XCL1, KNG1, RCBTB2, M6PR, MSANTD4, ZNF365, IFI6, GTF2IRD2B, NKAIN2, HYAL3, SLC71A1, FAM76A, BRCA2, ZBTB41, MIER3, CEP290, STK17A,
SNRPA1, ASB14, TMEM50A, IDH3A, RNF170, ENKUR, CHAC2, ZNF22-AS1, TMEM87A, FOXC1, PPM1K, BZW2, AHSA2P, CLDN16, SLC35F4, UPK1B, PDE12, EEF1A1, CCDC50, GYPB, BCCIP, CDIPT, GTF2IRD2, DYNC1I2, RIMOC1,
SREK1, CADPS2, GASK1A, CHST15, MPPED2, ZNF415, CLMP, ADRB2, TRPM6, TLK1, GUCY1B1, IQCJ, FBXO32, PIP4K2C, MARCHF6, TIPRL, CDC20B, CIMIP6, ZNF624, DNAAF2, PNPLA8, SYNC, NMBR, SEPSECS, IL6ST,
ELOC, S100A7A, ADAMTS6, PAPSS2, PUM1, PCDH12, CHRDL1, ZNF107, CAV3, MCM9, SIPA1L2, GNG11, PLEKHH1, PSMA5, ACTMAP, PPEF2, INVS, ZNF223, UBXN2A, GPAM, CCDC179, USP49, TMPRSS5, PARP14, ADGRB3,
MTFR1, NFKBIZ, GUF1, RTKN2, TMEM174, MRPS14, ZYG11B, IFT81, FADD, CCNG2, DENND10, MSRB2, CSNK1A1, NR2C2, PATE4, ZCCHC8, CYRIA, NLN, LSM2, ZNF491, HELZ, HLTF, GRK3, KIAA1328, GINS1,
SAMD12, ZFP36L2, TMED7, DMAC2, NNT, ATAT1, LILRB5, CACNA1H, MRPL42, USP8
